PC(20:0/22:0)
Homo sapiens, Harmonizome dataset HMDB Metabolites of Enzymes

Link: http://www.hmdb.ca/metabolites/HMDB08282
Set type: metabolite
Association: protein-metabolite associations by manual literature curation
Measurement: association by literature curation

Genes (77):
- PLA2G2A (phospholipase A2 group IIA)
- PLB1 (phospholipase B1)
- PLA2G2F (phospholipase A2 group IIF)
- PITPNM3 (PITPNM family member 3)
- ATP9A (ATPase phospholipid transporting 9A)
- PLA2G3 (phospholipase A2 group III)
- PEBP1 (phosphatidylethanolamine binding protein 1)
- ATP10B (ATPase phospholipid transporting 10B (putative))
- PLSCR5 (phospholipid scramblase family member 5)
- MOGAT2 (monoacylglycerol O-acyltransferase 2)
- ATP8B3 (ATPase phospholipid transporting 8B3)
- PLA2G5 (phospholipase A2 group V)
- PLSCR2 (phospholipid scramblase 2)
- PITPNB (phosphatidylinositol transfer protein beta)
- SCGB1A1 (secretoglobin family 1A member 1)
- CLC (Charcot-Leyden crystal galectin)
- PLA2G6 (phospholipase A2 group VI)
- PCTP (phosphatidylcholine transfer protein)
- PLSCR3 (phospholipid scramblase 3)
- PLD3 (phospholipase D family member 3)
- PLA2G2D (phospholipase A2 group IID)
- PLA2G12B (phospholipase A2 group XIIB)
- ABCB4 (ATP binding cassette subfamily B member 4)
- PLA2G1B (phospholipase A2 group IB)
- PLSCR1 (phospholipid scramblase 1)
- LPCAT1 (lysophosphatidylcholine acyltransferase 1)
- PLA2G2C (phospholipase A2 group IIC)
- PLSCR4 (phospholipid scramblase 4)
- LYPLA2 (lysophospholipase 2)
- PCYT1A (phosphate cytidylyltransferase 1A, choline)
- PITPNM2 (phosphatidylinositol transfer protein membrane associated 2)
- CHKA (choline kinase alpha)
- SGMS1 (sphingomyelin synthase 1)
- PLA2G4B (phospholipase A2 group IVB)
- PLD6 (phospholipase D family member 6)
- LYPLA1 (lysophospholipase 1)
- ATP8B1 (ATPase phospholipid transporting 8B1)
- PTDSS1 (phosphatidylserine synthase 1)
- PLA2G15 (phospholipase A2 group XV)
- LRAT (lecithin retinol acyltransferase)
- ATP8B4 (ATPase phospholipid transporting 8B4 (putative))
- LPCAT2 (lysophosphatidylcholine acyltransferase 2)
- PLA2G4E (phospholipase A2 group IVE)
- PLD2 (phospholipase D2)
- ARFGAP1 (ARF GTPase activating protein 1)
- APOA5 (apolipoprotein A5)
- ATP10A (ATPase phospholipid transporting 10A (putative))
- PLA2G4A (phospholipase A2 group IVA)
- PLD4 (phospholipase D family member 4)
- PLA2G10 (phospholipase A2 group X)
- PITPNA (phosphatidylinositol transfer protein alpha)
- PLA2G2E (phospholipase A2 group IIE)
- PLA2G4F (phospholipase A2 group IVF)
- ATP11A (ATPase phospholipid transporting 11A)
- PLA2G4D (phospholipase A2 group IVD)
- LPCAT3 (lysophosphatidylcholine acyltransferase 3)
- LCAT (lecithin-cholesterol acyltransferase)
- ATP8A2 (ATPase phospholipid transporting 8A2)
- PITPNM1 (phosphatidylinositol transfer protein membrane associated 1)
- ATP8B2 (ATPase phospholipid transporting 8B2)
- CHPT1 (choline phosphotransferase 1)
- PLA2G12A (phospholipase A2 group XIIA)
- PLCD3 (phospholipase C delta 3)
- PEBP4 (phosphatidylethanolamine binding protein 4)
- PCYT1B (phosphate cytidylyltransferase 1B, choline)
- CEPT1 (choline/ethanolamine phosphotransferase 1)
- BDH1 (3-hydroxybutyrate dehydrogenase 1)
- PEMT (phosphatidylethanolamine N-methyltransferase)
- PLD1 (phospholipase D1)
- ATP8A1 (ATPase phospholipid transporting 8A1)
- PLA2G4C (phospholipase A2 group IVC)
- ATP10D (ATPase phospholipid transporting 10D (putative))
- ATP11C (ATPase phospholipid transporting 11C (ATP11C blood group))
- ATP11B (ATPase phospholipid transporting 11B (putative))
- PNPLA6 (patatin like domain 6, lysophospholipase)
- SGMS2 (sphingomyelin synthase 2)
- PLTP (phospholipid transfer protein)
